PD086260
Homo sapiens, Probes & Drugs

Targets (5):
- KCNJ3 (potassium inwardly rectifying channel subfamily J member 3): biochemical pActivity 5.85; cellular pActivity 5.85
- KCNJ5 (potassium inwardly rectifying channel subfamily J member 5): biochemical pActivity 6.16; cellular pActivity 6.16
- KCNJ6 (potassium inwardly rectifying channel subfamily J member 6): biochemical pActivity 5.85; cellular pActivity 5.85
- RORC (RAR related orphan receptor C): biochemical pActivity 4.75
- TSHR (thyroid stimulating hormone receptor): biochemical pActivity 4.4
